# dilated cardiomyopathy 1G

Organism: Xenopus tropicalis
Source: Alliance of Genome Resources disease annotations
Evidence codes: IEA electronic annotation

A dilated cardiomyopathy that has material basis in mutation in the TTN gene on chromosome 2q31.

Associated genes (1):
- ttn (titin): implicated via orthology, IEA based on TTN (Hsa), Ttn (Mmu)

Identifier: DOID:0110430
Synonyms: CMD1G
Parent terms: is a monogenic disease; is a dilated cardiomyopathy
